# GOBP_POSITIVE_REGULATION_OF_CELL_CYCLE_PHASE_TRANSITION

Organism: Homo sapiens
Source: MSigDB 2026.2.Hs, GO biological process

positive regulation of cell cycle phase transition

Members (110):
- ADAM17 (ADAM metallopeptidase domain 17)
- ADAMTS1 (ADAM metallopeptidase with thrombospondin type 1 motif 1)
- AIF1 (allograft inflammatory factor 1)
- AKT1 (AKT serine/threonine kinase 1)
- ANAPC11 (anaphase promoting complex subunit 11)
- ANAPC5 (anaphase promoting complex subunit 5)
- ANAPC7 (anaphase promoting complex subunit 7)
- ANKRD17 (ankyrin repeat domain 17)
- ATAD5 (ATPase family AAA domain containing 5)
- BIRC5 (baculoviral IAP repeat containing 5)
- BRD4 (bromodomain containing 4)
- CCNB1 (cyclin B1)
- CCND1 (cyclin D1)
- CCND2 (cyclin D2)
- CCND3 (cyclin D3)
- CCNE1 (cyclin E1)
- CCNE2 (cyclin E2)
- CDC16 (cell division cycle 16)
- CDC20 (cell division cycle 20)
- CDC23 (cell division cycle 23)
- CDC25A (cell division cycle 25A)
- CDC25B (cell division cycle 25B)
- CDC25C (cell division cycle 25C)
- CDC6 (cell division cycle 6)
- CDC7 (cell division cycle 7)
- CDC73 (cell division cycle 73)
- CDK1 (cyclin dependent kinase 1)
- CDK10 (cyclin dependent kinase 10)
- CDK4 (cyclin dependent kinase 4)
- CPAP (centrosome assembly and centriole elongation protein)
- CPSF3 (cleavage and polyadenylation specific factor 3)
- CUL3 (cullin 3)
- CYP1A1 (cytochrome P450 family 1 subfamily A member 1)
- DBF4B (DBF4B-CDC7 kinase regulatory subunit)
- DDR2 (discoidin domain receptor tyrosine kinase 2)
- DDRGK1 (DDRGK domain containing 1)
- DDX3X (DEAD-box helicase 3 X-linked)
- DLGAP5 (DLG associated protein 5)
- DTL (denticleless E3 ubiquitin protein ligase adapter)
- DYRK3 (dual specificity tyrosine phosphorylation regulated kinase 3)
- EGFR (epidermal growth factor receptor)
- EIF4G1 (eukaryotic translation initiation factor 4 gamma 1)
- ESPL1 (extra spindle pole bodies like 1, separase)
- EZH2 (enhancer of zeste 2 polycomb repressive complex 2 subunit)
- FBXO5 (F-box protein 5)
- FGF10 (fibroblast growth factor 10)
- GLI1 (GLI family zinc finger 1)
- KCNA5 (potassium voltage-gated channel subfamily A member 5)
- KLHL18 (kelch like family member 18)
- KMT2E (lysine methyltransferase 2E (inactive))
- LSM10 (LSM10, U7 small nuclear RNA associated)
- LSM11 (LSM11, U7 small nuclear RNA associated)
- MAD1L1 (mitotic arrest deficient 1 like 1)
- MAD2L1BP (MAD2L1 binding protein)
- MAPK15 (mitogen-activated protein kinase 15)
- MBLAC1 (metallo-beta-lactamase domain containing 1)
- MIR208A (microRNA 208a)
- MIR214 (microRNA 214)
- MIR221 (microRNA 221)
- MIR222 (microRNA 222)
- MIR29A (microRNA 29a)
- MIR372 (microRNA 372)
- MIR495 (microRNA 495)
- MIR515-1 (microRNA 515-1)
- MIR519D (microRNA 519d)
- MIR520A (microRNA 520a)
- MIR520H (microRNA 520h)
- MTBP (MDM2 binding protein)
- NANOGP8 (Nanog homeobox retrogene P8)
- NPM1 (nucleophosmin 1)
- NSMCE2 (NSE2 SUMO ligase component of SMC5/6 complex)
- PAF1 (PAF1 component of Paf1/RNA polymerase II complex)
- PAGR1 (PAXIP1 associated glutamate rich protein 1)
- PHOX2B (paired like homeobox 2B)
- PIM1 (Pim-1 proto-oncogene, serine/threonine kinase)
- PKP3 (plakophilin 3)
- PLCB1 (phospholipase C beta 1)
- PLCG2 (phospholipase C gamma 2)
- PLK1 (polo like kinase 1)
- PPP1R10 (protein phosphatase 1 regulatory subunit 10)
- PRAP1 (proline rich acidic protein 1)
- PTENP1-AS (PTENP1 antisense RNA)
- RAB11A (RAB11A, member RAS oncogene family)
- RAD51B (RAD51 paralog B)
- RAD51C (RAD51 paralog C)
- RB1 (RB transcriptional corepressor 1)
- RCC2 (regulator of chromosome condensation 2)
- RDX (radixin)
- RGCC (regulator of cell cycle)
- RPTOR (regulatory associated protein of MTOR complex 1)
- RRM1 (ribonucleotide reductase catalytic subunit M1)
- RRM2 (ribonucleotide reductase regulatory subunit M2)
- RRM2B (ribonucleotide reductase regulatory TP53 inducible subunit M2B)
- SACK1D (scaffolding CK1 anchoring protein D)
- SASS6 (SAS-6 centriolar assembly protein)
- SKA1 (spindle and kinetochore associated complex subunit 1)
- SKA3 (spindle and kinetochore associated complex subunit 3)
- SMARCD3 (SWI/SNF related BAF chromatin remodeling complex subunit D3)
- STIL (STIL centriolar assembly protein)
- STOX1 (storkhead box 1)
- STXBP4 (syntaxin binding protein 4)
- TBX2 (T-box transcription factor 2)
- TERT (telomerase reverse transcriptase)
- TFDP1 (transcription factor Dp-1)
- TGFB1 (transforming growth factor beta 1)
- TP63 (tumor protein p63)
- UBE2C (ubiquitin conjugating enzyme E2 C)
- UBE2E2 (ubiquitin conjugating enzyme E2 E2)
- VPS4B (vacuolar protein sorting 4 homolog B)
- ZNF16 (zinc finger protein 16)

Exact source: GO:1901989
